Organism: Homo sapiens
Source: GTRD 20.06 (part 1 of 5)
Method: at least one ChIP-seq meta-cluster of the factor in the promoter, -1000 to +100 bp from the transcription start site

Bound genes (13583):
FRG1CP, SLC7A6, RAP1GAP, ZFP82, SORL1-AS1, NCOA4, CDIPTOSP, RABGGTA, CRTAP, DNAJB4, FLJ38576, AC009269.3, ENSG00000258790, FBN3, RNF2, C9orf85, TIPE2, PCK1, SCAMP5, CNTRL, PACRG, PIP4K2B, MFSD1, RSU1, SPATA13,
ZMYND8, VIPR2, AL731684.1, FXR2, IL12A, CSGALNACT2-DT, STX17, FBXW7, CNTD1, NISCH, HEMK2, TRIM27, MIR4664, SOX6, GTPBP1, ABCA3, ZNF343, SNORD118, AL390294.1, COG1, MTHFD1L, VAC14, EIF3K, DHCR7-DT, RFX2,
DCK, ENSG00000264488, MRM1, LOC124903629, ZNF468, VEZF1, CHRNA7, DEPP1, AP005329.3, KLC2, SNX3, IVD, ENSG00000226580, ILRUN, LINC02366, CIMIP2B, DNAAF10, EYA3, SORBS2, GAREM2, ATG2B, PARP9, CCZ1P1, CEP41, TSR1,
CBX4, NSMCE4A, SYNRG, CIAO2B, FHL2, PRCC, CYB5R3, AL031848.1, WAC, LNCATV, MIR4519, PLXNA1, XKR9, ENSG00000283515, SDHAF1, ADPRS, LRSAM1, TFDP1, RHOB, TMEM186, DIXDC1, OSCP1, CLPP, TFIP11, NMT2,
NFIC, DDX47, IL4R, FLJ30679, ABCB7, ENSG00000275198, HEATR5B, SEC23B, RNU2-4P, ZAR1L, ENSG00000262633, TM4SF19-AS1, RPL37A-DT, RNPS1, FUNDC1, AC116021.1, STK11, FMNL2, XAB2, PTK2, VIM-AS1, LAMC2, FAM86DP, AC012358.3, ENSG00000280129,
HERPUD1, MAPT, ZBED5, ESPL1, NSFL1C, AL354861.3, LINC01126, ITGB3BP, ENSG00000215158, SPATA1, NLRC5, ENSG00000275161, AC110769.1, AP000350.5, ENSG00000254979, CTSH, PLPP1, WIPI2, ISLR2, KRT7, SRA1, DCXR-DT, NAA80, ZNF625, QKI,
ABCD3, CLTC, MAGI3, KIF18B, IBA57, TSN, CALR3, ZNF407-AS1, GABARAPL1, KIF5C, AC137590.2, ENSG00000259522, TMEM65, CHID1, LARS1, LRRC14, N4BP2L1, SIL1, HMGA1, CDK11B, AC093732.1, AC020931.1, DNMT3A, ENSG00000266913, AC084871.1,
HTD2, MBOAT1, SNX1, MRPS15, COPZ1, ENSG00000228801, RUMY2, DYNC1LI1, NHERF1, PFDN5, GDPD5, MIR638, ENSG00000213228, AL132711.1, ARHGAP23, NIPAL3, SFTA2, ENSG00000253330, AC016526.4, PWWP2A, RNF7, STAG3L3, DUS2, RNVU1-27, JTB,
ZNF518A, TMEM30A-DT, ENSG00000227543, TMEM39B, MTMR2, USE1, SEC11C, INTS4, AC103591.3, ZNF425, CAPRIN2, ARSB, ENSG00000262681, PLEKHG4, PMS2P3, SIRAL2, RNF212, CARMIL1, ENSG00000249249, AC012485.1, Z97653.1, SQOR, AL133396.2, CCZ1, DENND5B,
MARCHF2, ZNF675, ENSG00000224680, PROS1, GTF2F1, NHSL3, GNL3, LOC127814295, ADISSP, ZNF202, ALKBH1, ABI2, UIMC1, C9, ENSG00000283590, RXFP4, RCAN3, YLPM1, PIDD1, NEK2-DT, CPLX4, SEPTIN9, AL445490.1, AF129075.2, DDX46,
TSNAX-DISC1, RMC1, SAP30BP, EI24, SNX10, UAP1, FKBP5, AIRIM, TMEM123, CCDC24, CIT, SSR4, ALG14, TPRG1L, SMIM26, POLR1C, MFN2, PIAS4, AC130343.2, ZNF652, LIMK1, CCHCR1, NRSN2, POU2F2, LMNB1,
CHD1, ESD, ASF1B, NAXE, AP005137.2, APPBP2, HIF1A-AS3, YEATS2, BRD3OS, APMAP, FBH1, CEBPA-DT, MED20, STIM2-AS1, RPL19, SLC25A40, SUMO1, ZNF134, PSMB8, PIN1-DT, DTL, CSAD, PGM3, UPF2, GPN3,
ENOPH1, DCUN1D4, GASK1B, LINC01852, RPS27A, TIMM9, PIP5K1B, LINC01730, AMN, CENPT, LOC107985532, NPW, MARCHF4, TMEM121, SS18L2, SNORD15A, LINC00968, CLDN6, TIGIT, RDH13, KRT5, TMEM45B, ARL6IP5, BACE1, SFT2D2,
ANKRD31, AL161668.1, MBNL1, VKORC1L1, TBX6, FKBP15, LRRD1, ANPEP, CSNK1G3, REXO1, STAG1-DT, XPO1, AL645608.1, AP3B1, CCNL1, TPH2, AL392046.1, RAPGEF6, FAM168B, USP34-DT, GPR162, ENSG00000144455, ABHD17A, ANAPC13, GPAT4,
RAP1B, YAF2, ENO1, APOL3, NPR1, RDX, DHX58, JOSD1, GPN1, MCM3AP, UBA5, AL445685.1, PGAP3, AC005972.1, AL513165.1, GDNF, CSNK2B, RALGAPA1, KIF23-AS1, RPS28, NEDD9, RPAP1, TRAPPC11, WDR25, ENSG00000255104,
ZNF439, SLC38A9, OTOP2, ATAD2B, ENSG00000280331, B3GALT9, ZNF57, CRBN, SOS2, HIRA, IGKV6D-41, ENSG00000246250, MIB2, TMED6, TAF1A-AS1, MRPS31, ENSG00000251118, UQCC6, LOC124904795, BACC1, GMCL1, AC111149.2, LHFPL5, AC114956.1, KLHDC3,
ZNF542P, TIGD1, LOC93429, LIMD1, TYRO3, DBF4, CDK1, EDA2R, ENSG00000258777, NMI, AC068987.2, SLC25A12, ABHD11, CCDC42, ENO1-AS1, MIB1, AP1S1, RNA5SP477, SHC4, ENSG00000280022, MYBL1, VTRNA1-1, NAA16, ENSG00000273345, HSPA9,
ENSG00000260806, ENSG00000213160, ENSG00000256073, INHBE, LEMD2, IL13RA1, GALNT4, AC135279.4, ADRM1, FBXL12, BABAM2, ZNF230, GOLPH3L, ENSG00000172014, IRF1, KDM1A, CEP112, EPM2AIP1, FKBP1A, BBOX1, INHA, TAF11, TMEM254, LRP3, CHCT1,
ENSG00000234688, C3orf38, PAICS, CHCHD4, PDIA4, CUTA, ZBTB18, FMR1, HNRNPH1, ARMH3, GPI, KDM3B, CDK6-AS1, MPC2, ENSG00000239523, LINC01547, SHLD3, ITGAE, OLA1, ENSG00000140650, ARID3B, ENSG00000277922, HEXA-AS1, API5, POFUT4,
LRRC49, ENPP1, GCNT1, ZNF566-AS1, ENSG00000248461, RTCA, EPCIP-AS1, CEACAM19, DDX60L, RO60, H1-4, TVP23C-CDRT4, EHMT1, ENSG00000228839, AC074032.1, TTC14, H2AC17, ATP11A, TMTC4, CSTF1, ZNF20, ENSG00000271888, H2AC4, AL391069.3, ENSG00000255267,
ENSG00000232065, LINC03065, FLOT1, ST20, DCDC2, OSBP, ENSG00000267174, ENSG00000258527, LOC124902860, HDAC3, GADD45A, RAD9A, OSBPL8, NAGPA, FOXJ1, CASC11, CNTN2, HEY2, ENO3, ROBO3, CIPC, ACYP2, KDM4C, ENSG00000267385, ENSG00000256262,
H2BC4, BCAS2, POLR2F, AP001412.1, ENSG00000264187, TACC2, PISD, SNORA24, CAMTA1, MALAT1, USP42, RGS9, CHD1L, TRMT11, CALCOCO1, IQUB, FLVCR2, SLC25A19, SLC25A35, TRIM44, ERI3, SLC35E3, MAP3K9-DT, DEAF1, MTHFD2L,
ENSG00000254732, ENSG00000279988, B4GALT1, AL137856.1, UVRAG, ENSG00000250938, PBLD, TCAF1, ENSG00000267395, TCF24, RBM39, PSME3IP1, RANBP3, CREBBP, LOC100128362, ENSG00000236347, TAGAP-AS1, ZNF296, NAMPT-AS1, ANKRD39, ENSG00000260519, SFR1, RPL12, COX6B1, GBP3,
SCD, PSMA7, ENSG00000257800, CDKL3, MTOR, PHKB, ZNF850, POLK, USP2, TPK1, ITPR2, SPOP, ZNF155, TMSB4X, GGA1, STAG3L4, ZNF280D, HNF1A, PHLDA2, HIF1AN, MAP4K3, YIPF6, TMEM108, DCDC1, PTPN4,
PITPNC1, FNIP2, WDR35, GNAQ, ADAT1, ACOT13, RGN, CDRT15P3, OSMR, NEK4, ENSG00000270435, SLX9, UBE2D1, ANKRD28, NDUFA11, GUCY1A2, MTRF1, ZNF346, PDXK, PITPNA-AS1, ENSG00000261471, PCSK9, TAF12, PRO1804, TRIM52,
RNF44, BMPR2, WWOX, STK32C, LINC02980, SLCO4A1, ZBTB34, PPP1R12A, ROR1, SARDH, SNRPC, ATP2B1, UGCG, YIPF1, KEAP1, REL-DT, BPGM, TNFRSF14, TRAPPC3, LMAN1, DNAAF9, ZNF614, ENSG00000230185, FBXO15, C2,
SLC16A6, FASTK, ZNF607, PMS1, FKBP9, NAGK, PDPR, ANKRD1, SNIP1, MTFR2, C1GALT1, RPLP0, BRWD3, BZW1-AS1, PPP1R10, IL17RB, AC005972.3, TK1, ELF1, PALS1, TSNARE1, PABIR3, ENPP3, NLN, ZHX1-C8orf76,
ENSG00000245322, SMIM2-AS1, DNAJC7, AC211476.2, RALGDS, GLIPR1L2, EML6, RNH1, AC020978.5, PDLIM7, GABRE, DDX51, FRG1-DT, COL6A4P1, CDC45, EEF1A1, SLC23A2, ENTPD7, CRY2, ENSG00000271784, ENSG00000242147, AC016773.1, ENSG00000279650, CREBRF, BLOC1S5-TXNDC5,
CCDC30, ADAMTSL5, TNFRSF19, ZNF396, TRAPPC13, CERS2, EAF2, CDC42EP1, AC092143.2, ENSG00000272853, PPP4R1, USP44, BAG2, NECAP1, ENSG00000259088, NDUFS7, AKR1D1, PDCD7, KRT39, LOC102724594, ATG3, FASTKD2, USP54, TTTY14, AC090607.5,
COX11, KMT2B, AQP3, ENSG00000253549, IFT38, MIR3190, AFF4-DT, POR, SMUG1-AS1, SYT9-AS1, COPS8-DT, SSU72-AS1, PPIL2, YTHDF2, EHMT2, ZNF620, SSR1, DNASE1L1, EXTL3-AS1, KIF18A, RECQL, ENSG00000261884, FPGT, CLDN14-AS1, LDHA,
RDH14, SCO1, TDP1, SEMA4B, GPR161, FANCM, ZXDC, VPS4A, MYNN, MYL12-AS1, ZMAT5, ZNF786, SMAD4, ANKRD13C, TSFM, H3C10, DCAF16, MOB4, RAB33B, OTUD6B, FBXO7, CELSR1, SNRPD1, AC099786.3, MDM2,
GINS1, CD24, MIR6081, ENSG00000283143, ZNF827, VN1R90P, COPA, RNF5, COPB1, PYM1, ZNF543, ZNHIT3, TMEM91, ATP6V0B, RFC4, LYRM7, U2AF1L4, ENSG00000273049, CHEK1, QTGAL, PLCH1, TMEM222, GPR158, ILKAP, ARHGAP18,
SERPINA1, ENSG00000227036, MTCL1, PAN2, DCTN1, LINC02093, CENATAC, SLC24A1, PROX1-AS1, SDF2, MRAS, F5, PTPN7, TRIM71, MAMSTR, CADM1, ENSG00000232874, ENSG00000270562, GMPPA, GAD1, TMCO4, MKLN1, NUP98, RMI1, LAPTM4A,
LINC00654, PECR, CCNA2, ENSG00000227383, BRD4, SORD2P, RNASEH2C, ENSG00000258677, LINC02453, PARP12, AL355303.1, AP2A2, CABLES2, CFAP251, AC008735.2, ILK, CRK, SLC35D1, COG3, AL451085.1, ENSG00000278953, ACTR5, SGCE, RCN2, LINC00862,
LZTS3, E2F5, RHOT2, MIPEP, MKKS, UBC, MGAT2, GBF1, SNHG21, PLXNB2, CFB, ENSG00000268133, BZW1, GBP1, SEPTIN7P13, AP001496.2, SNRPA, PTPRS, ENSG00000233998, SUSD2, LINC01549, AL352984.1, PIWIL2, CLEC2B, CCDC34,
ENSG00000277108, ABCD1, TMX3, ENSG00000273998, SAC3D1, POP4, BOK, ENSG00000243832, ATG4B, AC119677.1, ENSG00000267228, SCN3A, ADPRHL1, OSGEPL1, ASCC3, ENSG00000240429, ISCA2, ZNF697, RNY3, BPNT1, CBL, MZT1, LINC01970, NCBP1, BX284668.6,
POGK, LOC101927572, PPP1R13L, POLH, ALDH1A3-AS1, TTLL5, NME4, DGUOK, PLXNB3, UNC119B, PRKAB1, ENSG00000236021, XXYLT1-AS2, MAP3K10, ERI1, STUM, WDR5B-DT, APEX1, ELL2, ENSG00000231304, TNFSF12-TNFSF13, IER3IP1, MYRF, TFB1M, RAB3GAP2,
DOT1L, PARPBP, PPP2CB, HSPE1, KANK1-AS1, CCN6, FRRS1, AC121761.2, CAPN1-AS1, IREB2, DDX21, KATNIP, SNHG1, HEATR6, ARHGEF1, NTMT1, NOM1, SRP14-DT, GON7, DBIL5P, GPT2, PAAF1, POLR1A, EGR1, USHBP1,
IFIT2, ACADVL, AZIN1, ENSG00000272162, SIRT3, MMP15, PGAP4, FBXO2, ISL2, GDPGP1, ANKRD36B, ARHGEF2, SMAD7, GALNT2, RNF217, NBEAL1, SEC14L1, ENDOG, TCOF1, SCAI, CCDC117, LAS1L, LRRC51, SCGN, AC084809.1,
SYNJ2, SPCS1, CENPA, CST9, RC3H2, IGLV6-57, NPPB, ZBTB10, NAPG, CABLES1, F11-AS1, DDX56, STMN1, ZNF839, TUBG1, INO80C, PSMD3, CZIB-DT, LRG1, PLAAT4, TRAPPC2B, DIAPH1-AS1, APOL6, MAHAC, CDKN2A,
CHCHD2, RFX5-AS1, ANGPTL8, WDR75, GARRE1, ZNF239, TRIM15, ENSG00000267740, ARF3, AL356652.1, GRHPR, MRPL19, PRR7, ACSM3, ENSG00000276089, NOMO3, AP1B1, RPP38-DT, HP, AC090912.1, ZNF765, U8, BLTP3A, SEH1L, SEPTIN2,
MKNK1, IPO13, AL138762.1, POLR3C, RPL15, ZNF540, SLC25A42, NR6A1, CRKL, ACTR1A, ISM1, ZNF407, LARP7, NEIL1, RPS6KA1, AIM2, ADGRL1, CADPS, GATA2, ZKSCAN3, PLOD1, VRK1, GSK3B, PSME4, CLU,
RTF2, NR1D2, KNSTRN, AURKAIP1, AC091212.1, MIR4500HG, TNFAIP8, AC064801.1, POU6F1, ZFX, CTNNBIP1, ZNF286A, TNFAIP2, TCTN3, KIF27, C6orf120, COX19, ANKRD44, KRI1, CPNE1, NDEL1, IFI27, AC026471.1, LINC00652, RNU6-1276P,
RBSN, NDUFA9, CHMP4B, RASGRF1, IFIT3, YPEL3-DT, PHLDB3, SCARNA2, AP4M1, HMGCS1, B9D1, BORA, ZNF566, EXOSC3, NF1, CLDN23, CDADC1, LOC124900476, PRKY, ZNF385A, PARP4, TM9SF3, SNX16, NCAPD2, ENSG00000212127,
OXSR1, ENSG00000272104, LCN10, STX6, ALOXE3, LNP1, ASPSCR1, NSMCE1, NME2, AC103724.3, ENSG00000245694, CARD16, HNRNPA2B1, ZBTB6, OBSL1, AC246785.3, LTBP4, ASF1A, E2F8, CDK4, ENSA, BCRP2, ENSG00000279491, TBC1D23, DACT3,
BTG2-DT, ZFP69B, GOT2, DOCK8, LOC101929698, AC012366.1, AC108134.2, SH3PXD2A, ENSG00000228144, ENSG00000273189, MC5R, THAP5, CEMIP, NPHP3-AS1, VWCE, ENSG00000237352, ENSG00000282996, CES2, EIF3I, OGA, ENSG00000225446, HADHA, TPM4, ZNF629, ENSG00000227785,
STAR, PINK1, VWA8, LOC101928622, PRR36, STAT2, IQGAP1, SOCS4, IL18RAP, NUDT9, CAND1, ID3, LINC02240, THAP3, MRPS33, SLC30A9, THUMPD2, FAM186A, RAB30-DT, ENSG00000213888, HIPK3, ENSG00000260404, CCDC134, PTGES3L-AARSD1, AC008764.6,
LRCH4, ENSG00000279063, ANKIB1, GRB7, USB1, NKIRAS1, RPRD1A, SNHG25, CACNB4, BCR, CCDC181, ANKFY1, EXOC3, PTP4A1, SIK2, AC004771.4, ENSG00000204709, INTS6-AS1, ILF3-DT, NRIP1, TAF9, IDH3G, HAUS7, IL9RP4, KRABD3,
NDUFC1, ANG, RNASEH1, GLDC, ALG13, S100PBP, UNG, MIR17HG, COA6, SLC34A1, TRPT1, LINC02912, LSP1, AL050403.2, MLKL, HES1, NEK5, AC069213.1, ZNF610, TOMM6, MED18, CPSF6, ERAP1, IDE, JUN,
ZC3H13, AC007663.3, ERMAP, HELLS, NEK10, CD68, LINC00869, CUEDC1, AL390719.2, RAB11FIP1, CTSA, ERCC5, BCL10, PCED1A, PABIR2, AC099343.2, DCUN1D3, HMGB1, FMC1, GPRC5D-AS1, ENSG00000274430, CLASP2, KLHL18, ENSG00000243479, GOLGA8A,
MMADHC-DT, ENSG00000232406, CEP95, SUCLA2-AS1, SLC35G2, ENSG00000279930, TRIM26, CHD8, CDC37L1-DT, WAPL-DT, SMARCD2, SLC11A2, AL158211.3, CFL1P1, IMP4, STYK1, SMC5, ALG1L1P, GEN1, HDAC4-AS1, PMM1, ENSG00000227236, ENSG00000282870, AL353708.3, SLC20A1,
MGAT1, COLEC11, LMBR1L, STK24, RNF170, LOC124903037, N4BP2, EMC4, USP6NL, ENSG00000254779, SPHK1, RPL39, ENSG00000280400, CAPS2, AC025048.1, DAB2IP, ENSG00000272502, AC012615.4, EEPD1, STOM, RPL17-C18orf32, GRAMD1C, PRDM1, ENSG00000238164, POGLUT1,
SYNGAP1, YPEL2, CCDC38, RNVU1-15, ENSG00000272259, MON1A, STAM, TIMM10, E2F6, AL133268.3, ETFRF1, ENSG00000232504, CAPN5, MRPL12, SLC26A1, ENSG00000267751, WDR13, MLH1, RNU7-1, ENSG00000237054, AL138831.1, TFDP2, SUPT7L, ENSG00000259269, MPDZ,
ZNF226, ENSG00000279689, ZNF628, ZBTB3, FBXW9, CFL1, AGBL2, GGCX, PSMG3-AS1, ENSG00000251131, SERF2, LUC7L2, DNAH14, ENSG00000256030, ENSG00000272980, ZNF706, CCDC150, KCTD18, PALM3, TSR2, COL9A2, ZNF473, EIF2AK2, LSG1, LRP2BP,
MAFB, RGS5, SRSF9, PPP2R5B, AP3S1, RNF19A, DYRK3-AS1, MCM8-AS1, GLIS2, SYVN1, ENSG00000229862, ARK2N, FUS, FBXO3, CAPN7, MNT, ENSG00000241146, ZMIZ2, MAST1, UPP2, GCFC2, PKP2, UBE2F, CTH, RAD51-AS1,
VMA21, MIR1915, NT5DC2, MANCR, ALG2, BCL7C, DESI2, ZFP91, ENSG00000280987, SLC68A1, AL592166.1, RPL27A, BIRC2, MVD, PRIMPOL, AP003119.3, FANCL, OPLAH, NDUFA10, DARS2, FKBP2, STK33, EPM2A, RNF126, DENND2B,
HSPA2, DHX32, SAAL1, ABCA7, UBTF, PSMD13, DPY19L1, SPOPL, ZNF639, RBM8A, RRP7A, MBD6, SOAT1, AC106874.1, PSMA4, UBE2J1, SACM1L, PIGB, SNTG1, ENSG00000215878, CBLL1, DPM2, TTC23L, ENSG00000197536, MIRLET7I,
TNFAIP3, CD46, ACAA2, SNX21, SCTR-AS1, DUSP14, CFAP58, PPCDC, RASGRP3, CFAP210, AC012313.7, SLC23A1, SEZ6, ENSG00000224467, EEA1, LGALS8, GPX4, HASPIN, ANXA2R, LINC00667, C5orf22, BMI1, MRPS34, VAMP4, USP34,
AC078850.2, LPGAT1, CRIM1, ENSG00000230104, PDE4D-AS1, ATP6V0A2, CHAMP1, STUB1-DT, B4GALT6, APOBEC3F, TRIM21, TSPAN1, DCAF17, ENSG00000272721, ENSG00000253196, ALDH7A1, R3HDM2-DT, NRAV, ENSG00000269038, ENSG00000259784, AC005342.1, FBXO48, DNAJA2, GINS3, GPT,
GPALPP1, AC022509.4, ABCA5, OAZ2, PDRG1, AHI1, COPS5, PHACTR1, SLC30A5, TOX3, ZDHHC8, CDC50A, ALKBH3-AS1, NUP93, LOC101927993, VIRMA, MX2, MRPL33, ENSG00000238279, ENSG00000279259, TUBA4A, E2F3, PPP2R2A, HSCB, EIF2AK4,
LEMD3, CCDC186, TTK, RNF167, AL583722.2, TMEM268, TNFRSF1B, MROCKI, ZNF34, BAIAP2-DT, SLC60A2-DT, CPSF1, GARS1, IL5RA, AL034428.1, SEC23IP, LINC02535, PGAM1, ENSG00000229723, ZNF449, CHMP6, IRF6, EHD1, SYNPO2, AC073389.1,
ZNF594, RFFL, NDST1, LOC100507053, AKAIN1, AMOTL2, DDO, SLC67A1, IRAG1-AS1, CEMIP2, BRCA2, NGEF, SLFN11, GRB2, ENSG00000279212, DLGAP1-AS6, MCCC2, KCNJ11, PPARD, ATP5PO, DST, YTHDF3, PKIG, NAGLU, SEMA6A,
ENSG00000237775, ENSG00000239569, NKPD1, NFS1, MAP7D3, OMA1, TSTD3, PXN-AS1, SMARCD3, ENSG00000206417, EED, SYBU, MYL5, IQCH, FBXL13, ZMYM1, NSUN4, AKR1B1, TVP23B, NEURL4, NECAB3, LINC02356, ZNF841, NTN4, CLUH,
SNHG5, ASPHD2, MIR210, IZUMO4, SMIM12, TMEM175, STIMATE-MUSTN1, RASSF6, ENSG00000260170, ADNP-AS1, ZNF32, PHACTR2, SMG7-AS1, ENSG00000234350, ZKSCAN5, GPS1, ENSG00000257327, PABIR1, SLC37A3, BTBD2, SNAPC3, GORASP2, ARFGAP2, TUFT1, CAPRIN1,
TEX2, ENSG00000223508, PEF1, SNORD26, NFIA, VAT1, SUCLG1, MTX2, CMTM8, OS9, SIRT6, BRIP1, SOD2, COX5B, HYLS1, MYH9, ADIPOR2, HOMEZ, SMIM13, SPRYD3, ZDHHC4, S100A4, ENSG00000227110, CHURC1, UBE2D3,
ENSG00000217801, ETNK1-DT, WDR24, ANKRD13A, LOC105369167, HHATL-AS1, PAK4, CHSY1, UEVLD, FBXL9P, ENSG00000225292, ZNF622, TXLNA, SCN4B, SNORA3A, RELL2, MAPKAPK5, AC139530.1, PDE8A, BST2, AC074286.1, STT3A, ARF5, ANKS3, AL512604.3,
ASNS, LINC01270, ENSG00000246334, SRSF2, ZFP36L2, GOT1-DT, LINC02481, MAP4K4, ENSG00000258285, POLR2L, HOXA4, ENSG00000215464, DGKE, PITPNA, ELF3, ZFYVE27, ENSG00000258082, CNOT6, NIPAL1, CMTR2, FLOT2, GNB4, ENSG00000261553, AC112907.3, ZNF773,
DLX1, MDC1, NEK1, ENSG00000255221, FMC1-LUC7L2, PARS2, APLF, PER1, PTAR1, DAPK2, EIF4G2, LOC124900399, C10orf55, ZNF845, DDRGK1, SSC4D, ENSG00000277599, TRAF7, AVPI1, AL158152.2, MRPL16, SDHC, ENSG00000233730, LINC01145, AMN1,
ABCA1, ZHX3, PNN, SMAGP, STAT5A, KLK2, HOXB3, CABP1-DT, ATP5IF1, ZFAND2B, PTCH1, HOMER2, HIKESHI, DOP1B, EXOSC8P1, ZNF609, BSDC1, AL138831.2, RB1-DT, BCL3, ZNF579, KIF1B, AL122125.1, NUP50-DT, SLC12A5,
MYCBP, PRPF19, QSOX1, AGBL3, FAM228B, TMEM187, CASP2, BNIP3L, AL365436.2, NUBP2, REDIC1, DPH5-DT, BTD, DLG4, ENSG00000223546, ENSG00000178882, ENSG00000224441, HOXC6, TMEM116, CHD4, NID1, ZNF3, ENSG00000105889, BISPR, CNOT6L,
NAPA, RAD52, MRPS30, ENSG00000249679, TMA16, PLEKHA3, FAAP24, XPO5, XRCC2, RNF24, SGF29, SLC25A28, ENSG00000261427, LINC01844, ENSG00000253320, UBE2B, MRPS24, ELOVL5, TMEM50B, GMPS, RCOR1, AC024575.1, PSMA3, LOC105371062, FRG1HP,
UBR3, KIF1C, C1orf35, MT1E, HS3ST2, TLN2, URB2, ZBTB24, ITFG2, SUGT1P4-STRA6LP-CCDC180, ENSG00000213128, PPP1R3E, ANKS4B, PLPP5, FOXP1, ETV5, TACC3, LINC00612, UBXN4, DNAJB9, DCXR, PAXBP1, ZNF740, ENSG00000233529, DPCD,
RPL34, CDC20-DT, ZNF528, PET117, DNAJC30, INAFM1, ENSG00000260498, THBS1, RIOX1, AL592402.1, MRPS5, POLL, CBLL1-AS1, PITX2, CRELD2, BANP, ENSG00000235549, NLRP12, MED1, MANEAL, RHBG, NUCB1-AS1, ENSG00000253695, RCC1, ZNF536,
CFAP58-DT, AP000769.2, SFI1, EIF2B2, SIGMAR1, HOMER1, TMEM266, KMT2C, APOB, GUSBP1, AC132872.1, DLG3, PPP3R1, LOC124906194, MGAT5, IQCE, DTX4, TCTA, KLHL42, RAD51AP1, ABHD5, H4C8, DIRC3, ODAD3, ENSG00000203497,
TRIM67, LMCD1, ENSG00000177738, TSC22D4, C2CD2, KPNA7, FRMD6, CBX1, KRTAP20-4, ENSG00000261431, ERAP2, ARMC1, SNORD1C, CD164, ARHGAP5, RGS20, FAM151B-DT, SCARB2, EEIG2, CIRBP, LOC105374308, UQCRH, CSAG1, AC123595.2, SH3GLB2,
ZNF830, MSH5-SAPCD1, FLNA, HSP90AB1, GIPR, LOC100289230, ENSG00000253633, WWC2, VPS11, AC104521.1, CRIPT, TYW5, CHMP5, CDHR3, RPL24, KPNA1, NAPB, HBP1, ENSG00000228506, IMPA2, AC074050.2, RNF115, ENSG00000283224, COA4, ADGRG6,
ENSG00000227959, ZDHHC24, STYXL1, ITGB4, ENSG00000223797, RPL26L1, SLC41A3, BRD8, HIC2, GMDS, ZNF768, NRP2, SS18, KBTBD6, TMEM147, DNER, SUDS3, SRP19, USF2, ACP6, SDCBP2, AL031665.2, AK6, NFKB1, ANKRD23,
LRP5, PSMC3, ZNF514, PTER, ZFPM2, RPP40, TMEM128, S100P, PRIM1, ENSG00000255292, CFAP36, PRDM4, PPM1J, ENSG00000220204, PNO1, FOXK2, CTSO, IGFL4, ALG1, GLRX2, NHLRC3, NAA30, SRP9, KATNBL1, FGGY,
TRIM34, COBLL1, AC067750.1, PTPN11, TANGO2, ENSG00000267422, ENSG00000214439, ATP5PF, TERT, MIR3142HG, GCLC, SLC16A10, AC068831.6, C1orf52, SIX5, RNA5SP146, TMEM87A, RTN4RL1, MLLT1, HCG20, SUPT20H, SNORA13, ZSCAN5A, AC004771.3, ENSG00000225746,
CYP1A1, ZNF280A, TMEM14A, SENP8, ATP6V1F, UPP1, FOXN3, ZNF426, PRSS27, REEP6, ENSG00000266575, IKZF3, SHLD2, CNNM3, FOXN3-AS1, ANXA5, SLC4A5, MIR148B, ABCC12, ZNF649, CCNB1IP1, POLDIP2, MYH10, STX16, KIAA0825,
ENSG00000258674, NUB1, AC104187.1, NOP2, RPL7, RP9, PCDH9, VARS1, DRAM2, ENSG00000223935, HRAS, H2BC10, ZBTB21, RABEPK, ENSG00000225806, USP46, AC073314.1, ENTPD2, ENSG00000269107, CASC3, ENSG00000278013, NKD1, ZNF670, CMTM3, NFX1,
NIPSNAP3A, MTG2, DBP, WASHC5, GTF2IRD1P1, EBPL, IDH1-AS1, PLGRKT, MUS81, MED19, ENSG00000215177, IGLV1-36, AC093916.1, ENSG00000227864, MPHOSPH10, LINC03057, CTDNEP1, SCAND3-AS1, ENSG00000187534, TTC21B, RYK, IL17RC, ZNF83, RNVU1-19, RPL7P52,
AP000936.1, MSRB2, TWF2, CES5A, RRP1B, MLST8, VPS37D, WDR91, PPP1R14D, MLXIPL, ZNF8, C2orf42, SELENOH, STRADA, B3GNT8, AHSA2P, WWTR1-AS1, ENSG00000237980, RADIL, NECTIN2, WDR90, ATR, ENSG00000267036, TUBGCP3, MRPL15,
LAMTOR4, HSPB1, RELB, ENSG00000260526, KANSL1-AS1, GANAB, LRRC61, PATL1, MRPL52, TAB2, HDAC4, ENSG00000259164, ACSL5, ZNF624, LOC124904613, ENSG00000270761, RPS20, BCAM, HEXIM1, KDELR3, RNF38, ENSG00000253257, WDR59, NCLN, C19orf38,
P2RX4, CHST12, ENSG00000252192, ENSG00000205534, AC008875.1, TSEN15, POFUT3, KLHL28, ZEB2, PRCP, GOLPH3, AC098850.2, SNORC, RNF121, TFEB, CYP2E1, PARG, ENSG00000267059, SERP1, RER1, MNMIP1, CCAR2, PNPLA6, PRDM8, AKAP1,
LINC00870, H2AZ1, RN7SL736P, DNAJB2, EFCAB14, NLK, Metazoa_SRP, TOMM7, PRH1-PRR4, IGF2BP2, CEACAM1, ENSG00000279691, ENSG00000279362, AHCTF1, AC025437.4, ZNF674-AS1, STK17A, C1orf74, TYW1B, PDLIM1, EDNRA, LANCL1, ZNF71, REEP3, PLA2G4D,
PRSS35, COPB2, DDX59, TOMM40L, NKIRAS2, AC145285.2, ENSG00000255790, SNHG10, ZSWIM4, MRPL22, ITLN2, ENSG00000273432, MIR6790, CPEB4, ENSG00000274114, ENSG00000260000, GMPPB, RAD51AP2, ENSG00000124224, MIR100HG, TXNL1, ACOT7, ENSG00000133961, FBXL18, COX4I1,
DOK4, OGT, ENSG00000247317, UQCRC1, GZF1, ZNF17, GTF2H2C, AC083900.1, HOOK2, OAS1, MRPS14, ENSG00000257839, MRTO4, DRC4, C11orf58, OLMALINC, FGFR1, EIF2AK3, RPS6KA3, RALGAPA2, PRKAR2A-AS1, SIX1, PGAP1, ZDHHC3, SEC24B-AS1,
CDIP1, SNAPC1, SNORD54, PPWD1, AC013546.1, ENSG00000238132, PRKCZ, NDOR1, CFAP91, LOC124903567, AC015813.1, NFIB, NDUFAF8, BRI3BP, STKLD1, AL139246.5, ENSG00000280161, TEX261, CILK1, INTS15, SEC14L6, ENSG00000274154, ADRA1D, RGL1, CLN5,
FSCN1, AC126773.6, ACSS1, QPCTL, TBC1D4, BCKDHA, PLEKHB2, DDX3X, EDARADD, HCCAT5, POLR1G, MAP3K9, RPL41, POLD4, FBXL19, SCOC, MAPK1IP1L, PFN2, HNF4G, CEP131, SELENOI, C19orf53, MBIP, ENSG00000115239, ENSG00000267140,
PCDHB2, MAP2K3, UQCRB-AS1, MIR4676, TRAK1, TTC34, ENSG00000278952, CTSB, PROSER1, ENSG00000260018, RIF1, SLC25A53, DEFB121, ATG4C, LINC02454, MIR6781, MIR4795, ENSG00000196826, MST1, DNAAF11, CKAP2, KCTD10, ZNF818P, THOC3, ENSG00000260081,
MINK1, RPS27, AMZ2, THUMPD3, EXOC7, FAHD2A, MIR933, GAL3ST1, GPD1L, CCDC163, ENSG00000166104, MFSD11, AL353771.1, TRIM59, YPEL5, KAT6B, ENSG00000223653, ENSG00000237126, ENSG00000283201, SNUPN, AP001496.1, CAPZA1, AC104532.2, RPS27L, ATAD1,
GFI1B, NDUFV1-DT, TRMT2A, RAB29, ENSG00000258457, DIO1, H2AZ2-DT, BAX, STXBP4, ZNF304, TULP3, YJU2B, SLC5A3, NDRG4, TMEM70, DSC2, PSMB2, CANT1, ENSG00000246982, ASAP2, KLC1, TARS1, GRPEL1, ZNF808, POLA1,
TBC1D9-AS1, BBS9, DDI2, SNX33, UBQLN1, BTBD1, ZFHX2, PUM1, ENSG00000265758, DUSP19, OR7E14P, RPL22L1, MED15, CAMTA2, MOCS2, PRKCQ, ENSG00000258404, VPS72, RPP21, MIR7-3, KHNYN, RNA5SP19, PHOSPHO1, UBE2D2, SLC49A4,
MTARC1, SCPEP1, ENSG00000257878, LHX6, INAVA, MAP3K14, EID2, PRDX4, BMF, NR1I3, LINC02722, GVQW3, ORC5, AC110285.6, BTK, TSPAN4, APPL2, VPS4B, AC092171.4, AC106028.2, ASPH, LINC01600, ENSG00000204872, UBAC1, VPS45,
RAD23A, FOXA3, RNU6-728P, MRPS26, FAM78A, INPP5K, SMARCA1, LIPT2, SSR4P1, WDR31, RND3, NOP14, PLEKHJ1, ZNF780A, ENSG00000224505, RPL26L1-AS1, EME2, DCAF8, AC105020.6, MAPK6, BMP4, FAM222A-AS1, PDGFRA, ACSM2B, MRPL13,
HOXA9, SAR1B, CCDC39-AS1, MED6, CFAP206, SEPTIN11, MAPK13, POLR2J3-UPK3BL2, RBM15-AS1, SPON2, ATP1A1, FRMD4B, NUTM2B-AS1, GNA13, NELFCD, TATDN1, PTPRN, ZNF326, COA1, GABPB1, GPNMB, MBD1, PGAP6, MAST2, ENSG00000267552,
ZNF785, BAG3, GGT5, ENSG00000279140, MRPS35, PDXDC1, LTAP1, EIF3J-DT, NCSTN, CCDC18, PMS2P4, KDM7A-DT, PXT1, BEX3, PPARG, ENSG00000260571, Z93930.3, LZTR1, MTMR9, ATP5F1C, FERMT1, ZNF252P, RSL1D1, CCDC127, HBEGF,
HAVCR1, HABP4, ISCU, PMVK, STMN3, ACTR3, SPA17, AC002310.4, L3MBTL1, ZNF280C, TEAD1, DDX50, CALU, ANKAR, VPS54, AGRN, AC134682.1, MACO1, LOC101927259, TAF5L, TLK2, SPAG5, IKBIP, UCK1, ACTN3,
B3GLCT, ERP44, YKT6, VPS16, ENSG00000266501, RBM15, YARS1, KANK2, PDLIM2, VCF2, ATP1B1, ORAI3, ATP6V0C, GORAB, BICD1, NEK8, PODXL2, MCM4, MAFG, GRN, TUBA3FP, DNAL1, RAD54B, ENSG00000237166, CIZ1,
ADHFE1, ENSG00000272172, VSIG1, HSD17B14, SNRNP40, DPY30, VPS53, C21orf91, PARP14, ENSG00000181222, RPS29, COX10, ZNF285, GNG5, AL137060.3, RANBP1, GCSH, BRPF3, ADCK1, MAN1A1, TRADD, ARHGAP42-AS1, LINC00957, ZRSR2, INPP5A,
AC008738.6, TMEM25, GALNS, BCL2L2, FYN, ASGR1, DISC1, FBXW5, SLC8A2, NANP, ZNF574, ATP13A3, PANX1, LRP2, LRCH3, CKAP2-DT, POLR3D, AC008945.1, SNRPG, HMGN2, ZNF319, AC003102.1, LINC02987, COQ6, TARBP1,
PGAM5, AC114803.1, FBXO27, DAB1, PHKA2, ENSG00000245768, DHX30, CD274, ENSG00000230695, CAGE1, FLVCR1, ENSG00000233509, LINC00937, ENSG00000245526, SNORD53, FKBP10, DRG1, CYGB, ENSG00000234279, AAMP, ENSG00000141858, RNASEH1-DT, ITPRIP, DAP-DT, TCF19,
C3, SCP2, TNNT1, LOC389602, CDC14A, TUBA1B, DUSP16, HMGXB3, LINC02693, ENSG00000223349, CEP57L1, WASHC4, GPR176-DT, VASP, SMPD4BP, FOXM1, FGG, ERLN, NARF, STAG2, SLC40A1, MTPN, CACNA1A, ENSG00000236269, RAC3,
ENSG00000275359, GBA1, PXMP2, FAM24B, PCGF3-AS1, R3HDM1, THAP1, ZHX1, RSKR, HCST, SBF2, IL12RB1, DOCK9, TTC27, ENSG00000264443, ENSG00000176124, ALKBH3, GRTP1, VRK2, RRP1, CCDC71, AMMECR1L, E4F1, WDTC1, PRKN,
ENSG00000275294, SMG9, CNBD2, HJURP, MYO1B, TSNAX-DT, AP3M1, TSSC4, PRMT5, CYP2R1, USO1, RPH3AL, LARP4B, CEP128, CXXC4, BPNT2, RIC8A, G2E3, KLF13, PSPH, RUBCN, RANBP3-DT, WASL, ZNF391, ENSG00000223473,
ZMYM6, DYNC1I2, ENTPD3-AS1, CYP2U1-AS1, FUT8, TMEM126A, PLEKHM1P1, MRPL46, VPS28, FST, GGH, IMMP2L, C4orf36, MRPS21, RFWD3, RRAS, AURKB, PRODHLP, HGH1, RNY4, HMG20A, UROD, TLR3, RAI14, NPHP3-ACAD11,
RABL3, ARHGEF12, ZNF322, ENSG00000260093, EIF2AK3-DT, RHOA, TMEM51-AS1, ENSG00000272205, PDZD11, LOC124902769, AC084781.2, MRPL53, H2BC5, ARHGAP45, TBC1D1, ZNF25, GPATCH2L, SH3BGRL2, AL731577.2, PTTG1, ORAI1, UBR7, PRPF6, TMEM33, TNS1,
DNAH11, OASL2P, LOC100288637, PRPF39-DT, UBA1, ENSG00000281311, PRCD, ENSG00000248587, ZNF331, AL161937.1, PKN3, HIF1A, PLEKHF1, ERH, C1GALT1C1, EP300, CPNE8, EXOSC6, AC007950.2, TBC1D5, GMEB2, LINC01960, RPL7P50, AC087521.3, DOHH,
FAM8A1, FBXO30, ENSG00000242797, TTC39C, AMIGO2, ENSG00000238287, CNOT4, UQCR10, THAP12, SKA3, UTRN, SKIC8, KAT5, ENSG00000227766, MPST, IFI35, MRFAP1L2, PHF23, CLPX, MIR4512, PDIK1L, TRAPPC5, PLSCR4, HSPA5, H3P1

Factor: IRF2 (interferon regulatory factor 2)
